# decreased susceptibility to infection induced morbidity/mortality

Organism: Mus musculus (genes given as human orthologs)
Source: Harmonizome dataset MPO Gene-Phenotype Associations
Set type: phenotype
Association: gene-phenotype associations from phenotyping studies of knockout mice
Measurement: association by various assays depending on phenotype

reduced likelihood that an organism will display the expected moribund state caused by a pathogenic invasion or from components of or toxins produced by pathogens (Mammalian Phenotype Ontology, MP_0009786)

Genes (61):
ADGRE5 ANK1 ANTXR2 APCS CASP12 CCR1 CD14 CD200R1 CD274 CD47 CEACAM1 CTSG CXCL6 CXCR2 CXCR3 CYLD ELANE FCMR FGL2 GUCY2C HAVCR2 ICAM1 IFNG IL13 IL15
IL1B IL6R JAK3 JCHAIN KHSRP KLRK1 MMP9 MRC1 MX1 MYCL NCR1 NFKB1 NFKBIB OASL OTUD7B PELI3 PGLYRP2 PIAS1 PILRB PKLR PTPN6 RAG2 RHBDF2 S100A9 SDC1
SOCS1 SPP1 TAP1 TERF2IP TLR2 TLR3 TNFRSF10A TNFSF10 UCP2 USP21 VTCN1

Link: http://www.informatics.jax.org/searches/Phat.cgi?id=MP:0009786
